Organism: Homo sapiens
Source: DSigDB
Evidence: text mining of abstracts

Genes named with it (4):
- CYGB (cytoglobin): PMID 21872399, 20946692, 20512589, 20025819, 21442257, 21858480
- ABCG2 (ATP binding cassette subfamily G member 2 (JR blood group)): PMID 22508302, 22508302, 23981352, 23981352, 23981352
- CDT1 (chromatin licensing and DNA replication factor 1): PMID 23597772, 23756576, 24889697, 24090567, 22982092, 20513441
- PPIG (peptidylprolyl isomerase G): PMID 20946692, 20512589, 20025819, 21442257, 21858480

Compound: Triclabendazole
